# HSPA5

Organism: Homo sapiens
Source: Harmonizome dataset PhosphoSitePlus Substrates of Kinases
Set type: kinase
Association: substrate-kinase associations from low-throughput or high-throughput phosphoproteomics data
Measurement: association by data aggregation

heat shock 70kDa protein 5 (glucose-regulated protein, 78kDa). The protein encoded by this gene is a member of the heat shock protein 70 (HSP70) family. It is localized in the lumen of the endoplasmic reticulum (ER), and is involved in the folding and assembly of proteins in the ER. As this protein interacts with many ER proteins, it may play a key role in monitoring protein transport through the cell.[provided by RefSeq, Sep 2010] (NCBI Entrez Gene Database, 3309)

Genes (1):
HSPA5

Link: http://www.ncbi.nlm.nih.gov/gene/3309
